hydrolase activity, acting on carbon-nitrogen (but not peptide) bonds, in linear amides
Mus musculus, Gene Ontology annotations

Catalysis of the hydrolysis of any non-peptide carbon-nitrogen bond in a linear amide.

Identifier: GO:0016811
Parent terms: is a hydrolase activity, acting on carbon-nitrogen (but not peptide) bonds
Child terms with annotated genes: peptide-N4-(N-acetyl-beta-glucosaminyl)asparagine amidase activity (1); N-acetylglucosaminylphosphatidylinositol deacetylase activity (1); beta-ureidopropionase activity (1); N4-(beta-N-acetylglucosaminyl)-L-asparaginase activity (1); amidase activity (4); aminoacylase activity (7); arylformamidase activity (1); glutaminase activity (6); N-acetylglucosamine-6-phosphate deacetylase activity (1); formylmethionine deformylase activity (1); N-acetylmuramoyl-L-alanine amidase activity (4); N-acylsphingosine amidohydrolase activity (6); fatty acid amide hydrolase activity (3); pantetheine hydrolase activity (2); aspartoacylase activity (1); protein-malonyllysine demalonylase activity (1); protein deglycase activity (1); peptide deformylase activity (1); tubulin deacetylase activity (2); adenosine 5'-monophosphoramidase activity (4); N-(long-chain-acyl)ethanolamine deacylase activity (2); arylalkyl acylamidase activity (1); acetylputrescine deacetylase activity (1); acetylspermidine deacetylase activity (1); biotinidase activity (1); N-acetylglucosamine deacetylase activity (4); N-formylglutamate deformylase activity (1); omega-amidase activity (1); protein-glutamine glutaminase activity (1); lipoamidase activity (1); protein-N-terminal glutamine amidohydrolase activity (1); deaminated glutathione amidase activity (1); histone deacetylase activity, hydrolytic mechanism (11); protein decrotonylase activity (5); protein de-2-hydroxyisobutyrylase activity (2); protein asparagine deamidase activity (3)
Aspect: molecular function
Evidence codes: IBA biological aspect of ancestor; IDA direct assay; IEA electronic annotation; ISO sequence orthology

Genes annotated directly (6):
- Asah1 (N-acylsphingosine amidohydrolase 1): enables, IEA; ISO
- Aspa (aspartoacylase): enables, IEA; IBA
- Klk1 (kallikrein 1): enables, ISO
- Klk1b11 (kallikrein 1-related peptidase b11): enables, ISO
- Klk1b5 (kallikrein 1-related peptidase b5): enables, ISO
- Pm20d1 (peptidase M20 domain containing 1): enables, IDA PMID:27374330; IBA; IEA; ISO

Genes annotated directly: enables, IEA (7):
- Acy3 (aminoacylase 3)
- Btd (biotinidase)
- Nit1 (nitrilase 1)
- Nit2 (nitrilase family, member 2)
- Ntaq1 (N-terminal glutamine amidase 1)
- Vnn1 (vanin 1)
- Vnn3 (vanin 3)

Further genes annotated to more specific terms (59):
Aadac Acer1 Acer2 Acer3 Acr Acy1 Afmid Aga Amdhd2 Asah2 Asns Aspg Asrgl1 Cad Cat Ctps1 Faah Fhit Gls Gls2 Hdac1 Hdac10 Hdac11 Hdac2 Hdac3
Hdac4 Hdac5 Hdac6 Hdac7 Hdac8 Hdac9 Hint1 Hint2 Hint3 Naaa Naalad2 Nadsyn1 Ndst1 Ndst2 Ndst3 Ndst4 Ngly1 Ntan1 Park7 Pdf Pglyrp1 Pglyrp2 Pglyrp3 Pglyrp4 Pigl
Pter Qrsl1 Sirt1 Sirt2 Sirt4 Sirt5 Sirt6 Tgm2 Upb1
